lipid metabolic pathway
Rattus norvegicus, Rat Genome Database Pathway Ontology annotations

The metabolic reactions involved in the oxidation, utilization and/or synthesis of lipids in tissues.

Identifier: PW:0000010
Parent terms: is a classic metabolic pathway
Child terms with annotated genes: fatty acid metabolic pathway (191); sphingolipid metabolic pathway (83); isoprenoid metabolic pathway (95); glycerophospholipid metabolic pathway (106); lipoprotein metabolic pathway (19); altered lipid metabolic pathway (8); eicosanoid metabolic pathway (18); ether lipid metabolic pathway (34); glycerolipid metabolic pathway (52)
Further genes annotated only to more specific terms: 486
Evidence codes: ISO sequence orthology; ISS sequence or structural similarity; TAS traceable author statement

Genes annotated directly (4):
- Saa4 (serum amyloid A4): ISO PMID:7775864
- Angptl3 (angiopoietin-like 3): ISS PMID:12909640
- Lpl (lipoprotein lipase): ISO PMID:12483461
- Angptl4 (angiopoietin-like 4): TAS PMID:15863837
